bile acid and bile salt transport (GO:0015721)
Mus musculus, miEAA, GO Annotations indirect mature

microRNAs (61):
mmu-miR-511-3p, mmu-miR-1954, mmu-miR-345-3p, mmu-miR-344e-3p, mmu-miR-1905, mmu-miR-466e-3p, mmu-miR-466f, mmu-miR-669m-5p, mmu-miR-544-3p, mmu-miR-669m-3p, mmu-miR-466n-5p, mmu-miR-1192, mmu-miR-763, mmu-miR-1199-5p, mmu-miR-466m-3p, mmu-miR-466h-5p, mmu-miR-9-5p, mmu-miR-802-5p, mmu-miR-3085-3p, mmu-miR-323-3p, mmu-miR-467h, mmu-miR-574-3p, mmu-miR-466f-5p, mmu-miR-3089-5p, mmu-miR-1938,
mmu-miR-466q, mmu-miR-369-3p, mmu-miR-466n-3p, mmu-miR-1897-5p, mmu-miR-467g, mmu-miR-466j, mmu-miR-467e-5p, mmu-miR-677-5p, mmu-miR-466k, mmu-miR-329-3p, mmu-miR-410-3p, mmu-miR-705, mmu-miR-466d-5p, mmu-miR-466a-3p, mmu-miR-466l-5p, mmu-miR-342-5p, mmu-miR-698-3p, mmu-miR-297b-3p, mmu-miR-466i-5p, mmu-miR-466o-3p, mmu-miR-3087-3p, mmu-miR-495-3p, mmu-miR-374c-5p, mmu-miR-669f-3p, mmu-miR-362-3p,
mmu-miR-374b-5p, mmu-miR-344d-3p, mmu-miR-466d-3p, mmu-miR-3470b, mmu-miR-466i-3p, mmu-miR-1195, mmu-miR-24-3p, mmu-miR-3064-5p, mmu-miR-149-5p, mmu-miR-411-5p, mmu-miR-466m-5p
